Organism: Mus musculus
Source: TFLink, small- and large-scale evidence

Targets (1):
Calb2

Transcription factor: Sox14 (SRY (sex determining region Y)-box 14)
